Compound: bupivacaine
Species: Homo sapiens
Database: DSigDB
Evidence: approved drug, PubChem bioassay activity

Targets (1):
- SCN4A (sodium voltage-gated channel alpha subunit 4)
